Organism: Homo sapiens
Source: DrugCentral

Targets (9):
- ABCB1 (ATP binding cassette subfamily B member 1): pKm 4.353; transporter
- CYP3A4 (cytochrome P450 family 3 subfamily A member 4): pKm 6; enzyme
- GABRA1 (gamma-aminobutyric acid type A receptor subunit alpha1): positive allosteric modulator; mechanism of action; pKi 8.745; ion channel
- GABRA3 (gamma-aminobutyric acid type A receptor subunit alpha3): positive allosteric modulator; mechanism of action; pKi 8.444; ion channel
- GABRA5 (gamma-aminobutyric acid type A receptor subunit alpha5): positive allosteric modulator; mechanism of action; pKi 9.125; ion channel
- GABRB2 (gamma-aminobutyric acid type A receptor subunit beta2): positive allosteric modulator; mechanism of action; pKi 8.745; ion channel
- GABRB3 (gamma-aminobutyric acid type A receptor subunit beta3): positive allosteric modulator; mechanism of action; pKi 9.125; ion channel
- GABRG2 (gamma-aminobutyric acid type A receptor subunit gamma2): positive allosteric modulator; mechanism of action; pKi 8.745; ion channel
- GABRG3 (gamma-aminobutyric acid type A receptor subunit gamma3): positive allosteric modulator; mechanism of action; pKi 7.75; ion channel

Compound: midazolam
